# GO0030049 muscle filament sliding

Organism: Mus musculus
Source: miEAA, miRWalk GO mature

microRNAs (1):
mmu-miR-1a-3p
